Organism: Candida albicans SC5314
Source: Gene Ontology annotations
Aspect: molecular function
Evidence codes: IEA electronic annotation

Genes annotated directly (3):
- CAALFM_C101590CA (DNA-directed RNA polymerase II subunit RPB2): enables, IEA
- CAALFM_CR05550CA (DNA-directed RNA polymerase III core subunit): enables, IEA
- RPA135 (DNA-directed RNA polymerase I core subunit): enables, IEA

Further genes annotated to more specific terms (2):
- CAALFM_CR03440WA (uncharacterized protein)
- CAALFM_CR03590CA (DNA 5'-adenosine monophosphate hydrolase)

GO term: ribonucleoside binding
Binding to a ribonucleoside, a compound consisting of a purine or pyrimidine nitrogenous base linked to ribose.
Identifier: GO:0032549
Parent terms: is a nucleoside binding
Child terms with annotated genes: purine ribonucleoside binding (2)
